regulation of clathrin-dependent endocytosis
Arabidopsis thaliana, Gene Ontology annotations

Any process that modulates the frequency, rate or extent of clathrin-mediated endocytosis.

Identifier: GO:2000369
Synonyms: regulation of clathrin coated pit-dependent endocytosis; regulation of clathrin-mediated endocytosis
Parent terms: is a regulation of receptor-mediated endocytosis
Regulates: regulates clathrin-dependent endocytosis
Child terms with annotated genes: negative regulation of clathrin-dependent endocytosis (5)
Aspect: biological process
Evidence codes: IMP mutant phenotype

Genes annotated directly (1):
- AT2G01900 (DNAse I-like superfamily protein): acts upstream of or within, IMP PMID:23658066

Further genes annotated to more specific terms (5):
- AT1G21660 (Chaperone DnaJ-domain superfamily protein)
- AT4G12770 (Chaperone DnaJ-domain superfamily protein)
- AT4G12780 (Chaperone DnaJ-domain superfamily protein)
- AT4G36520 (Chaperone DnaJ-domain superfamily protein)
- AUL1 (auxin-like 1 protein)
